# mega-corpus-callosum syndrome with cerebellar hypoplasia and cortical malformations

Organism: Rattus norvegicus
Source: Rat Genome Database disease ontology annotations
Evidence codes: ISO sequence orthology; ISS sequence or structural similarity

A syndromic intellectual disability characterized by global developmental delay, impaired intellectual development, and characteristic brain abnormalities that has material basis in heterozygous mutation in the MAST1 gene on chromosome 19p13.13.

Genes annotated directly (1):
- Mast1 (microtubule associated serine/threonine kinase 1): ISO from OMIM; ISO from ClinVar PMID:25741868; ISS from MouseDO

Identifier: DOID:0111403
Synonyms: MAST1-RELATED CONDITION; MCCCHCM
Parent terms: is a autosomal dominant disease; is a syndromic intellectual disability
